Human rheumatoid synovial cell(HRSC), Lymph node, Hodgkin Lymphoma
Homo sapiens, CellMarker 2.0

Papers: Whole-slide image analysis of the tumor microenvironment identifies low B-cell content as a predictor of adverse outcome in patients with advanced-stage classical Hodgkin lymphoma treated with BEACOPP. Haematologica 2020 (PMID 32381573)
Tissue: Lymph node
Condition: Hodgkin Lymphoma

Marker genes (1):
- TNFRSF8 (TNF receptor superfamily member 8): reported as CD30; experiment (PMID 32381573)
